hydrocephalus
Homo sapiens, Alliance of Genome Resources disease annotations

A cerebral degeneration characterized by an abnormal accumulation of cerebrospinal fluid in the ventricles of the brain, leading to progressive enlargement of the head.

Identifier: DOID:10908
Synonyms: aqueductal stenoses; aqueductal stenosis; cerebral ventriculomegalies; Cerebral Ventriculomegaly; fetal cerebral ventriculomegalies; fetal cerebral ventriculomegaly
Parent terms: is a cerebral degeneration
Child terms with annotated genes: hydrolethalus syndrome (2); Cole-Carpenter syndrome (2); congenital hydrocephalus (5); Clark-Baraitser syndrome (1); ventriculomegaly - cystic kidney disease (1); X-linked VACTERL association (1); chondrodysplasia with platyspondyly, distinctive brachydactyly, hydrocephaly, and microphthalmia (1); obstructive hydrocephalus (1); normal pressure hydrocephalus (3); communicating hydrocephalus (5); Dandy-Walker syndrome (9)
Evidence codes: IAGP association of genotype and phenotype; IEA electronic annotation; IEP expression pattern

Associated genes (30):
- ADD1 (adducin 1): implicated via orthology, IEA based on Add1 (Mmu)
- AK7 (adenylate kinase 7): implicated via orthology, IEA based on Ak7 (Mmu)
- AK8 (adenylate kinase 8): implicated via orthology, IEA based on Ak8 (Mmu)
- AQP1 (aquaporin 1 (Colton blood group)): marker via orthology, IEA based on Aqp1 (Rno)
- AQP4 (aquaporin 4): marker via orthology, IEA based on Aqp4 (Rno)
- BCAN (brevican): marker, IEP PMID:22186713
- BOK (BCL2 family apoptosis regulator BOK): marker via orthology, IEA based on Bok (Rno)
- CCDC39 (coiled-coil domain 39 molecular ruler complex subunit): implicated via orthology, IEA based on Ccdc39 (Mmu), Ccdc39 (Rno)
- CCDC85C (coiled-coil domain containing 85C): implicated via orthology, IEA based on Ccdc85c (Mmu), Ccdc85c (Rno)
- CELSR2 (cadherin EGF LAG seven-pass G-type receptor 2): implicated via orthology, IEA based on Celsr2 (Mmu)
- DPCD (deleted in primary ciliary dyskinesia homolog (mouse)): implicated via orthology, IEA based on Dpcd (Mmu)
- E2F5 (E2F transcription factor 5): implicated via orthology, IEA based on E2f5 (Mmu)
- HMGB1 (high mobility group box 1): marker via orthology, IEA based on Hmgb1 (Rno)
- HSPD1 (heat shock protein family D (Hsp60) member 1): marker via orthology, IEA based on Hspd1 (Rno)
- HYDIN (HYDIN axonemal central pair apparatus protein): implicated via orthology, IEA based on Hydin (Mmu)
- ITGB1 (integrin subunit beta 1): implicated via orthology, IEA based on Itgb1 (Rno)
- KIF27 (kinesin family member 27): implicated via orthology, IEA based on Kif27 (Mmu)
- L1CAM (L1 cell adhesion molecule): marker, IEP PMID:22186713
- MBOAT7 (membrane bound acylglycerophosphatidylinositol O-acyltransferase MBOAT7): implicated via orthology, IEA based on Mboat7 (Mmu)
- NME5 (NME/NM23 family member 5): implicated via orthology, IEA based on Nme5 (Mmu)
- NME7 (NME/NM23 family member 7): implicated via orthology, IEA based on Nme7 (Mmu)
- NTF3 (neurotrophin 3): marker, IEP PMID:11580868
- POMK (protein O-mannose kinase): implicated via orthology, IEA based on Pomk (Mmu)
- PPARA (peroxisome proliferator activated receptor alpha): marker via orthology, IEA based on Ppara (Rno)
- SMARCC1 (SWI/SNF related BAF chromatin remodeling complex subunit C1): implicated, IAGP
- SOX3 (SRY-box transcription factor 3): implicated via orthology, IEA based on Sox3 (Mmu)
- STK36 (serine/threonine kinase 36): implicated via orthology, IEA based on Stk36 (Mmu)
- TMEM67 (transmembrane protein 67): implicated via orthology, IEA based on Tmem67 (Rno)
- TRIM71 (tripartite motif containing 71): implicated via orthology, IEA based on Trim71 (Mmu)
- ULK4 (unc-51 like kinase 4): implicated via orthology, IEA based on Ulk4 (Mmu)

Further genes annotated to more specific terms (24):
- AK9 (adenylate kinase 9)
- AP1S2 (adaptor related protein complex 1 subunit sigma 2)
- CCDC22 (CCC complex scaffolding subunit CCDC22)
- CCDC88C (coiled-coil and HOOK domain protein 88C)
- CFAP43 (cilia and flagella associated protein 43)
- CRB2 (crumbs cell polarity complex component 2)
- CWH43 (cell wall biogenesis 43 C-terminal homolog)
- DPYSL5 (dihydropyrimidinase like 5)
- HDAC6 (histone deacetylase 6)
- HYLS1 (HYLS1 centriolar and ciliogenesis associated)
- KIF7 (kinesin family member 7)
- MPDZ (multiple PDZ domain crumbs cell polarity complex component)
- MYO9A (myosin IXA)
- NPHP3 (nephrocystin 3)
- P4HB (prolyl 4-hydroxylase subunit beta)
- SEC24D (SEC24 homolog D, COPII component)
- TRIP12 (thyroid hormone receptor interactor 12)
- VPS35L (VPS35 endosomal protein sorting factor like)
- WASHC5 (WASH complex subunit 5)
- WDR81 (WD repeat domain 81)
- ZIC1 (Zic family zinc finger 1)
- ZIC3 (Zic family zinc finger 3)
- ZIC4 (Zic family zinc finger 4)
- ZNF423 (zinc finger protein 423)
